Gene group: Mitochondrial complex ii (succinate dehydrogenase) - testis-specific variant (MCII-T)
Species: Drosophila melanogaster
Database: FlyBase gene groups
Identifier: FBgg0001848
Parent terms: subgroup of Mitochondrial oxphos complex variants (OXPHOS-V)

Members (4):
SdhCL, SdhBL, SdhD, SdhAL
